Organism: Homo sapiens
Source: Alliance of Genome Resources disease annotations
Evidence codes: IEA electronic annotation; IEP expression pattern

Associated genes (8):
- CXCR2 (C-X-C motif chemokine receptor 2): marker via orthology, IEA based on Cxcr2 (Rno)
- IL17A (interleukin 17A): marker via orthology, IEA based on Il17a (Rno)
- TNFRSF11B (TNF receptor superfamily member 11b): marker via orthology, IEA based on Tnfrsf11b (Rno)
- CCL7 (C-C motif chemokine ligand 7): marker, IEP PMID:20646081
- CIITA (class II major histocompatibility complex transactivator): implicated via orthology, IEA based on Ciita (Rno)
- CCR2 (C-C motif chemokine receptor 2): marker via orthology, IEA based on Ccr2 (Rno)
- TBX21 (T-box transcription factor 21): marker via orthology, IEA based on Tbx21 (Rno)
- CCL2 (C-C motif chemokine ligand 2): marker via orthology, IEA based on Ccl2 (Rno)

Further genes annotated to more specific terms (2):
- CCR3 (C-C motif chemokine receptor 3)
- ELANE (elastase, neutrophil expressed)

Disease: periapical periodontitis
Inflammation of the PERIAPICAL TISSUE. It includes general, unspecified, or acute nonsuppurative inflammation. Chronic nonsuppurative inflammation is PERIAPICAL GRANULOMA. Suppurative inflammation is PERIAPICAL ABSCESS.
Identifier: DOID:823
Synonyms: Acute Nonsuppurative Periodontitis; Apical Periodontitis
Parent terms: is a periodontitis; is a Periapical Diseases
Child terms with annotated genes: suppurative periapical periodontitis (1); periapical granuloma (3)
